GO term: cytoplasmic microtubule organization
Species: Aspergillus nidulans FGSC A4
Database: Gene Ontology annotations
Description: A process that is carried out at the cellular level which results in the assembly, arrangement of constituent parts, or disassembly of structures formed of microtubules and associated proteins in the cytoplasm of a cell.
Identifier: GO:0031122
Synonyms: cytoplasmic microtubule organisation
Parent terms: is a microtubule cytoskeleton organization; is a supramolecular fiber organization
Child terms with annotated genes: astral microtubule organization (2); cortical microtubule organization (1)
Aspect: biological process
Evidence codes: IBA biological aspect of ancestor; IEA electronic annotation; IMP mutant phenotype; ISS sequence or structural similarity

Genes annotated directly (6):
- benA: involved in, IEA
- mipA: involved in, IEA | acts upstream of or within, IMP PMID:11452008; IMP PMID:2194669
- ANIA_05873 (protein gcpB): involved in, IBA; IEA
- nudA (dynein heavy chain): involved in, IBA | acts upstream of or within, ISS PMID:8134356
- klpA: involved in, IEA
- ANIA_04867 (protein gcpC): involved in, IBA; IEA

Genes annotated directly: involved in, IBA (6):
ANIA_08120 ANIA_05126 ANIA_02176 ANIA_07283 ANIA_01005 ANIA_05116

Further genes annotated to more specific terms (3):
ANIA_01424 kipA stu1
